# striatal degeneration, autosomal dominant

Organism: Homo sapiens
Source: GenCC gene-disease validity submissions

Genes (1):
- PDE8B (phosphodiesterase 8B): supportive (autosomal dominant, Orphanet) PMID:20085714

Identifier: MONDO:0000211
